Organism: Homo sapiens
Source: miRecords validated targets

Validated targets (6):
- ELAVL1 (ELAV like RNA binding protein 1): PMID 19875930
- ERBB2 (erb-b2 receptor tyrosine kinase 2): PMID 17110380
- LIN28A (lin-28 RNA binding posttranscriptional regulator A): PMID 16227573
- TP53 (tumor protein p53): PMID 19818772
- ARID3B (AT-rich interaction domain 3B): PMID 19881956
- ERBB3 (erb-b2 receptor tyrosine kinase 3): PMID 17110380

microRNA: hsa-miR-125a-5p
